Organism: Homo sapiens
Source: Enrichr library DSigDB
Set type: genes related to a drug: targets, kinase assay hits, perturbation signatures and literature links
Resource: http://tanlab.ucdenver.edu/DSigDB/DSigDBv1.0/

Genes (14):
MT-CO2 CXCL8 ABCC3 CCL20 ABCC2 ABCC1 TNF SLC22A6 CYP2C9 EDN1 BNIP3L NT5M NOS3 NT5E

Set: 9-(2-Phosphonomethoxypropyl)adenine CTD 00003259
